PD224630
Homo sapiens, Probes & Drugs

Targets (4):
- CTSB (cathepsin B): covalent; biochemical pActivity 5.5
- CTSK (cathepsin K): covalent
- CTSL (cathepsin L): covalent
- CTSS (cathepsin S): covalent
